Organism: Homo sapiens
Source: Enrichr library Virus-Host PPI P-HIPSTer 2020
Set type: human proteins that interact, or are predicted to interact, with a virus or viral protein
Resource: http://phipster.org/

Genes (399):
A8MQB9, A8MYG8, ABTB1, ABTB2, ABTB3, ACAP1, ACAP2, ACAP3, ACBD6, ADAP1, AGAP1, AGAP11, AGAP2, AGAP3, AGAP4, AGAP5, AGAP6, AGAP7P, AKT1, ANK1, ANK2, ANK3, ANKAR, ANKDD1A, ANKDD1B,
ANKEF1, ANKFN1, ANKFY1, ANKHD1, ANKIB1, ANKK1, ANKLE1, ANKLE2, ANKMY1, ANKMY2, ANKRA2, ANKRD1, ANKRD10, ANKRD11, ANKRD12, ANKRD13A, ANKRD13B, ANKRD13C, ANKRD16, ANKRD17, ANKRD18A, ANKRD18B, ANKRD19P, ANKRD2, ANKRD20A1,
ANKRD20A2P, ANKRD20A3P, ANKRD20A4P, ANKRD20A5P, ANKRD20A8P, ANKRD22, ANKRD23, ANKRD24, ANKRD26, ANKRD26P1, ANKRD27, ANKRD28, ANKRD29, ANKRD30A, ANKRD30B, ANKRD30BL, ANKRD31, ANKRD33, ANKRD33B, ANKRD34A, ANKRD34B, ANKRD34C, ANKRD35, ANKRD36, ANKRD36B,
ANKRD36C, ANKRD37, ANKRD39, ANKRD40, ANKRD42, ANKRD44, ANKRD45, ANKRD46, ANKRD49, ANKRD50, ANKRD52, ANKRD53, ANKRD54, ANKRD55, ANKRD6, ANKRD60, ANKRD61, ANKRD62, ANKRD63, ANKRD65, ANKRD66, ANKRD7, ANKRD9, ANKS1A, ANKS1B,
ANKS3, ANKS4B, ANKS6, ANKZF1, APP, ARAP1, ASAP1, ASAP2, ASAP3, ASB1, ASB10, ASB11, ASB12, ASB13, ASB14, ASB15, ASB16, ASB18, ASB2, ASB3, ASB4, ASB5, ASB6, ASB7, ASB8,
ASB9, ASPG, ASZ1, AURKA, BANK1, BARD1, BCL3, BCOR, BCORL1, BRCA1, CAMK1D, CAMTA1, CAMTA2, CASKIN1, CASKIN2, CASP1, CASP10, CASP2, CASP3, CASP4, CASP5, CASP7, CASP8, CASP9, CBL,
CCDC144A, CCDC144CP, CCDC87, CDC42BPG, CDK1, CDK11A, CDK11B, CDK4, CDK6, CDKL3, CDKL5, CDKN2A, CDKN2B, CDKN2C, CDKN2D, CILK1, CIT, CLIP3, CLIP4, CLK1, CLK4, CLPB, CSNK1A1, CSNK1D, CSNK2A1,
CTNNB1, CTTNBP2, DAPK1, DCLK1, DCLK3, DDR2, DGKI, DGKZ, DYRK4, DZANK1, EHMT1, EHMT2, ELAVL1, ELK3, EP300, ERBB2, ERBB3, ERBB4, ESPN, ESPNL, ESR1, ETS2, ETV5, FANK1, FEM1A,
FEM1B, FEM1C, GABPB1, GABPB2, GIT1, GIT2, GLS, GLS2, GPANK1, GRK1, GRK4, GRK5, GRK6, GSK3B, HACE1, HECTD1, HIPK1, HIPK2, HIPK3, HIPK4, HSPA8, IBTK, ILK, INVS, IRAK2,
KANK1, KANK2, KANK3, KANK4, KIDINS220, LRRK1, LRRK2, MAK, MAP3K1, MAP3K13, MAP3K4, MAP4K1, MAP4K3, MAP4K5, MAPK1, MAPK14, MAPK3, MAPK4, MAPK7, MAPK8, MARK3, MAST1, MAST3, MASTL, MELK,
MIB1, MIB2, MINK1, MPHOSPH8, MTPN, MYO16, NFKB1, NFKB2, NFKBIA, NFKBIB, NFKBID, NFKBIE, NFKBIL1, NFKBIZ, NIM1K, NOTCH1, NOTCH2, NOTCH3, NOTCH4, NUAK1, NUDT12, OSBPL1A, OSTF1, OXSR1, PAK1,
PAK2, PDPK2P, PKN3, PLA2G6, PLEC, PLK1, PLK2, PLK3, PNCK, POTEA, POTEB, POTEB2, POTEC, POTED, POTEE, POTEF, POTEG, POTEH, POTEI, POTEJ, POTEM, PPP1CC, PPP1R12A, PPP1R12B, PPP1R12C,
PPP1R13B, PPP1R13L, PPP1R16A, PPP1R16B, PPP1R27, PPP2CA, PRICKLE1, PRICKLE2, PRKAA1, PRKACA, PRKACB, PRKCA, PRKCD, PRKCE, PRKCI, PRKCQ, PRKG2, PRKY, PSKH1, PSKH2, PSMD10, PTK6, Q5SRD3, Q5T2P9, RAI14,
RBPJ, RCOR1, REL, RELA, RELB, RFXANK, RIPK4, RNASEL, RPS6KA4, SBK2, SHANK1, SHANK3, SLF1, SNCAIP, SOWAHB, SOWAHC, SOWAHD, SRC, STAT1, STK24, STK25, STK32A, STK32B, STK33, STX2,
TANC1, TANC2, TEX14, TNIK, TNKS, TNKS2, TNNI3K, TONSL, TP53, TP53BP2, TRANK1, TRIM28, TRPA1, TRPC1, TRPC4, TRPC5, TRPC6, TRPC7, TRPV2, TRPV5, TRPV6, TSSK1B, TSSK6, TUBA1A, TUBA1B,
TUBA1C, TUBA3C, TUBA3E, TUBA4B, TUBA8, TUBB, TUBB2A, TUBB2B, TUBB4A, TUBB4B, TUBB6, TUBB8, UACA, UBC, UBD, USH1G, YWHAB, YWHAE, YWHAG, YWHAH, YWHAQ, YWHAZ, ZDHHC13, ZDHHC17

Set: Variola virus hypothetical protein (gene: D6L)
